# Diamond-Blackfan anemia 8

Organism: Rattus norvegicus
Source: Alliance of Genome Resources disease annotations
Evidence codes: IEA electronic annotation

A Diamond-Blackfan anemia that has material basis in heterozygous mutation in the RPS7 gene on chromosome 2p25.3.

Associated genes (2):
- Rps7-ps23 (ribosomal protein S7, pseudogene 23): implicated via orthology, IEA based on RPS7 (Hsa)
- Rps7 (ribosomal protein S7): implicated via orthology, IEA based on RPS7 (Hsa)

Identifier: DOID:0111881
Synonyms: DBA8; RPS7-RELATED CONDITION; RPS7-related Diamond-Blackfan anemia
Parent terms: is a autosomal dominant disease; is a Diamond-Blackfan anemia
